Organism: Macaca mulatta
Source: Gene Ontology annotations
Aspect: biological process
Evidence codes: IBA biological aspect of ancestor; IEA electronic annotation

Genes annotated directly (4):
- SLC15A1 (solute carrier family 15 member 1): involved in, IEA; IBA
- SLC15A2 (solute carrier family 15 member 2): involved in, IEA; IBA
- SLC15A3 (solute carrier family 15 member 3): involved in, IBA; IEA
- SLC15A4 (solute carrier family 15 member 4): involved in, IBA; IEA

GO term: dipeptide import across plasma membrane
The directed movement of a dipeptide from outside of a cell, across the plasma membrane and into the cytosol.
Identifier: GO:0140206
Parent terms: is a dipeptide transmembrane transport; is a oligopeptide import across plasma membrane
